Disease: Endometriosis of ovary
Species: Homo sapiens
Database: DisGeNET, all sources
UMLS: C0156344
Class: Disease or Syndrome

Score below 0.1, mostly text-mined (70):
ESR1, ARID1A, CDH1, IL12B, PGR, SRA1, AMH, AR, BRCA1, BRCA2, RUNX3, CDC42, CTNNB1, CYP1A1, DAPK1, TYMP, NR5A1, GPER1, GSTM1, HLA-DRB1, NR4A1, HOXA10, MDM2, MLH1, MME,
MMP2, MMP9, MSH2, MUC1, MYC, NTF3, PLA2G2A, POU5F1, PPP2R1A, PSMD10, SHBG, SNCG, SOD2, SOX2, SRC, TCF21, TERT, TNF, TP53, TWIST1, VCAM1, NCOA3, NCOA1, RASSF2, SCO2,
FST, NCOA2, POSTN, CTCF, TPSG1, IL37, DNMT3L, NRN1, TRERF1, ZP4, NTN4, NANOG, MUC16, ARX, MIR191, MIR20A, MIR23A, MIR23B, POU5F1P3, POU5F1P4
